Organism: Homo sapiens
Source: miEAA, NPInter mature

microRNAs (1):
- hsa-miR-454-3p

microRNA set: LEAP2
